Set: PMC10363146-41598 2023 38681 MOESM1 ESM.pdf-450-HIVEP3 HIVEP3
Species: Homo sapiens
Database: Enrichr library Rummagene transcription factors
Study: PMC10363146
Set type: gene sets mined from supplementary tables of open-access papers
Resource: https://rummagene.com/

Genes (25):
- AP1G2 (adaptor related protein complex 1 subunit gamma 2)
- ARHGAP20 (Rho GTPase activating protein 20)
- ARRB2 (arrestin beta 2)
- CCR4 (C-C motif chemokine receptor 4)
- CDH3 (cadherin 3)
- CNKSR3 (CNKSR family member 3)
- COL4A1 (collagen type IV alpha 1 chain)
- CSF1R (colony stimulating factor 1 receptor)
- CSRNP1 (cysteine and serine rich nuclear protein 1)
- EVI2A (ecotropic viral integration site 2A)
- EVL (Enah/Vasp-like)
- KCNU1 (potassium calcium-activated channel subfamily U member 1)
- MANF (mesencephalic astrocyte derived neurotrophic factor)
- MRAS (muscle RAS oncogene homolog)
- NIBAN3 (niban apoptosis regulator 3)
- OR10P1 (olfactory receptor family 10 subfamily P member 1)
- P2RY6 (pyrimidinergic receptor P2Y6)
- PRG4 (proteoglycan 4)
- RESF1 (retroelement silencing factor 1)
- S100B (S100 calcium binding protein B)
- SLC52A1 (solute carrier family 52 member 1)
- SLC52A2 (solute carrier family 52 member 2)
- SPN (sialophorin)
- UCN2 (urocortin 2)
- VGLL2 (vestigial like family member 2)
